GO term: L-homocysteine catabolic process
Species: Xenopus tropicalis
Database: Gene Ontology annotations
Description: The chemical reactions and pathways resulting in the breakdown of L-homocysteine, the amino acid alpha-amino-gamma-mercaptobutanoic acid.
Identifier: GO:0043418
Synonyms: homocysteine breakdown; homocysteine catabolism; homocysteine degradation
Parent terms: is a sulfur amino acid catabolic process; is a amino acid catabolic process; is a homocysteine metabolic process; is a non-proteinogenic amino acid catabolic process
Aspect: biological process
Evidence codes: IBA biological aspect of ancestor

Genes annotated directly (1):
- blmh (bleomycin hydrolase): involved in, IBA
